Transcription factor: TCF7L1 (transcription factor 7 like 1) (part 3 of 4)
Species: Homo sapiens
Database: TFLink, small- and large-scale evidence

Targets, continued:
SH3RF2, POU3F2, MED12L, RNF144A, TARS2, ESRRA, SKIC2, PANK1, FDXR, CRB3, ATP8B2, GCAT, ATP5MC1, TENT4A, FXYD1, LIG3, RNF180, SDAD1, RPS6, SLC41A3, MT3, XKR6, EOGT, NAP1L5, CUL2,
HECA, SETD5, AGPS, FSTL3, PODXL2, PLEKHF2, C11orf97, PLPPR5, ESYT2, FAM53C, CHSY1, NPW, PYCARD, PHLDA3, ZBTB11, BAZ2B, GAN, DIO1, PON2, PSENEN, LRRTM1, POFUT3, ACTR1B, CNOT1, TIMM50,
PDE1A, GGH, SEPTIN2, ZNF548, BTNL9, LCP1, NRARP, TRMT2A, RRAS2, GPBP1L1, RBCK1, HADHA, TPP1, CASZ1, EPB41L5, CRY1, EIF3J, ENTPD4, PRKD3, FAABTP, ELP5, MGST2, ECE2, CCDC85A, CHI3L2,
SCARB2, KCNH3, HDAC4, HECTD2, CERS6, FKBP1A, MAFF, C15orf40, PPP1R14C, TLR9, EME1, PTP4A2, MITF, BLOC1S6, ATP5MF-PTCD1, PNMT, BAK1, ZMYND12, PREX2, FAM81A, TBCK, P3H2, FAM78A, BTBD6, PLEKHH2,
ZNF724, PRKAB1, MRPL47, LRRC49, MUC1, SNRNP40, ZDHHC18, LGR6, TEN1, VPS13A, EFHB, TMEM222, XKR9, SLC25A5, PLCL2, PCBD1, CYTIP, ZNF280B, PWWP3A, PLCB4, TIAL1, CDH26, SYNPO2, BLCAP, SERINC1,
NAA50, SCGB2B2, SUCLA2, ATP9A, F3, AIRIM, PLPBP, GSTO2, DNAJC3, ABHD4, MAGEF1, UBA3, MRPL33, AMOT, KALRN, EFR3B, C3orf70, EBI3, GPATCH4, EBF4, PSME1, RNF157, P4HA1, VCF2, PLEKHA5,
CYB561A3, MFSD6L, ARID3A, LYRM9, IL2RG, DDX31, IRF3, HMGXB4, HSPA9, ODAD3, TMTC3, SFTA2, CNOT7, SPRY4, GMNC, SLC2A3, TSPYL1, KCMF1, RFX3, CYP2S1, EXT1, RTP5, MROH8, ENO3, PLXNA3,
DDN, MSRB2, DCBLD1, CLPTM1, DOK1, PXMP4, WDR35, GRM8, COMTD1, AMZ2, GAREM1, LETM1, IL40, MED29, UTP18, XRRA1, SLC7A8, SLC16A13, SLC2A13, LRRC4, GPR3, UBE2F, FBXO8, PREP, MFSD2A,
TFRC, DLG5, CLEC4D, GKAP1, STYX, ACSBG1, INAVA, ZNF346, VPS39, RPL8, SERP1, SLC38A1, MOGS, PTGER1, RGS18, PPP1R12A, ETFB, CHRAC1, MTMR4, CLEC17A, NCOA3, HOOK3, JAKMIP1, NT5C1A, CASP9,
ARSG, DSC3, PRRC2B, TADA2B, NPDC1, AMMECR1, LNP1, PRDM14, RNF25, LYSET, CRYZ, ZNF839, POLR2I, SFPQ, HSP90AB1, HIGD1A, CAPN7, ARID3C, TTC4, ESCO1, MOK, RAB22A, SNAP29, BRD4, UBE2J2,
RETREG2, DHODH, CDK1, CTNND2, ENGASE, GET1, VPS13D, HIF1A, HYAL2, POLR2E, TRPV3, PDE3B, ENPP5, SKIDA1, ARF5, KBTBD2, ACO2, HORMAD2, DCLRE1A, PNKP, KIF17, PRSS23, RPS27L, GALNT12, ST13,
DHX37, SOX2, HHIPL1, LIN7B, WDR41, LMOD1, FAM120A, METTL15, OGFRL1, DNM3, PURA, NARF, NFYA, ATP6V1E1, TESC, RNF182, PLAC9, ZBTB49, PEF1, PTCH2, CCBE1, CHRD, ANG, SSR2, KIF16B,
GEN1, CFAP210, ARPC5, FERMT2, UFM1, HES7, RGS7, CBX7, SOCS2, FAXDC2, DDX21, RPS18, SEC23B, TRBV29-1, FBXL8, NRF1, BNIP1, FAM193B, DCT, ZFAND1, SDR42E1, FOXP1, ELAC1, KHK, MAEL,
KMT2D, CES4A, PIAS1, NR3C1, LTB4R, FSD1L, NDUFA2, GTF3C6, CHRNA3, ZFTRAF1, EFHD2, CYP1B1, PEAK1, FBXO15, ARHGEF28, COG2, LARP1B, LAPTM5, DHDH, BCL2L14, GNA14, CELF4, IRX3, DNAJC17, NT5DC3,
PEX11A, TTLL10, HLA-A, SGK3, DNTTIP1, NIP7, G6PC3, CD99L2, EMX1, ADPRM, PPM1F, ST3GAL5, GFRA4, ANKRD54, BCL2L15, SERPINA3, CCDC25, OGA, NPB, AMDHD2, ADAMTS15, CARM1, WASF1, TMEM186, SAXO5,
BMP2K, WEE1, CAPN11, ARMCX4, PABIR1, NOC3L, ACTR3, SURF2, SLC26A11, CITED2, MCEE, BARX2, TPH2, TPM2, SNRPD2, CDIN1, KBTBD11, URM1, HOXA1, NEO1, NSMCE2, PPP1R13L, SH2D7, CBY1, DSCAML1,
SLC35G2, AMFR, UBL7, MRPL24, LLGL2, STRN3, MKX, ABI1, VCPIP1, SCAMP4, PALS1, RECQL, KCTD5, IFT122, RRM2B, TRAJ23, PXN, ARFGEF3, ISCA2, GNB1, MTURN, SOCS7, SBK1, PPM1M, GSDMD,
SPON2, PCNA, AQP5, IRAK2, KRT15, PAAF1, GSG1L, CEP57L1, HPS3, SKIC8, PKNOX2, OSR2, PIK3AP1, CACNG5, FHOD1, NPFF, PAXX, FDXACB1, KCNC4, DEPDC7, PDZD8, TBC1D15, ACAD11, TAPBPL, RPS3,
PEX12, ACVR1, NSUN5, OR4D9, IGHA1, NFAM1, FLOT2, DIXDC1, AMER1, CCDC74A, CMTM6, USP27X, GPR68, FBXO33, MRPS17, MT1X, KLC2, SLC45A2, HACD2, CAMKK1, PSMB9, VANGL2, RIMKLA, MTMR7, ZNF416,
C10orf105, LCK, CCDC66, TMBIM4, IPO5, KLHL8, SLC6A6, PDZD9, CIDEC, SHOC2, PIDD1, RNASEH2A, ABCD1, ARHGAP29, COX15, ZFYVE19, ZNF266, ZNF697, CRISPLD2, S1PR3, ARF6, TAF9, PDIK1L, GEMIN7, AOAH,
EPS8, ARF1, ERG, BORCS7, ZNF600, PLEKHG4, RP9, ZNHIT3, SYNCRIP, GTF2F1, KLHL6, UBE2L3, FKBP15, CTTNBP2NL, NKX1-1, ABCD3, CCNYL1, ANKDD1A, BANP, MYLK4, CD8A, FBN2, RBM25, APOL6, EXOSC7,
CARNMT1, EZR, RPTN, ANAPC10, FJX1, SHC4, NIPAL2, TMEM242, GPX1, DLX3, IL27RA, ATXN10, RAB7A, MZT2B, NRGN, CTSD, RBMX, DDA1, ZNF345, KLF11, MED13L, TRIT1, AIP, DNAL1, HMBS,
GALNT1, RER1, STT3B, GTF3C2, PARP6, DDX19A, SNAP25, GEMIN6, INPP4A, OGFR, SYBU, SNX12, TCOF1, PPP3CB, CAPS2, SDHA, OVOL2, ATP2B3, TRIM62, ZNF653, SMIM10L1, C11orf98, MAB21L4, NFKB1, YES1,
RBM45, FAM90A1, MPEG1, PDHB, DNAJC25, AEBP1, ZC3H7A, SLC38A8, ADCYAP1R1, DUSP18, IARS2, FRA10AC1, ABHD17A, TMEFF1, SHISA4, ASPHD1, SCAMP1, PTPN4, ANKS3, ASCC2, KCNK15, RYK, PRMT5, SNX27, SYNJ2BP-COX16,
IL17RA, SMYD5, TMEM64, CDPF1, ZNF619, DEDD, U2AF2, HSPBAP1, H2AC18, TLE5, LRFN5, NOVA2, RHCE, VAV1, ARL6IP1, ZFAND2B, CPEB4, PITHD1, MCUB, PRRC1, ATL3, NKX6-1, RPAP3, GMEB2, SPAG6,
BCKDHB, JAZF1, HEATR5B, MIER1, HDIP1, DRC11, FLNB, DACT2, TESK2, ATOX1, HNF4A, BEST1, SYCE2, HINFP, CENPA, CACNA1D, SLC6A15, TRAF3, ZC3H15, AGXT, H3-3A, DUSP7, ARRB1, CENPX, NALF2,
NUDT5, CDK9, KLF14, CORO7, BMF, EFNA3, GTF2F2, ALDH16A1, KRT39, ZNF850, RAB27A, CYB5A, MRPL42, ECH1, CDKN2D, PTPN13, CGNL1, LZTR1, TRIB2, PIK3CG, GID4, GLRX, E2F5, ATP6V0C, MZF1,
CEP152, SHKBP1, MSI2, GJC1, CHGA, RHOT1, SKP2, SNAP47, SLC35F1, MTMR2, FXYD7, RNF181, RUMY1, ZSCAN5A, EPB41L4A, BAHCC1, ALG1L2, PIGY, NIBAN2, OGFOD3, ZNF667, VPS52, CNOT11, INTS9, LIN37,
GZMA, SOWAHB, FBRSL1, AMZ1, STAP1, ZBTB7B, CPEB1, ZBTB12, ALDH2, GAA, PCNX2, S100A9, NECTIN1, CTNS, NDST2, METRNL, TTK, LAPTM4B, DPM3, LYL1, TIFA, ARMH3, PHLDA2, SAMD12, UCN2,
ZSWIM6, CHMP1A, XPA, TMEM87A, NEMP2, SURF6, TMEM117, PUM2, ITFG1, MTFMT, CEP350, ARFGAP2, BAP1, CCDC33, AP5Z1, SP7, ANKRD60, DCAF6, GSTA4, CLPX, MRAP2, LRRC3C, ZNF699, DCUN1D5, HSD17B7,
TUFM, CFAP20DC, AP4B1, GSS, SLC27A5, LRPPRC, PLXNB3, ZMIZ1, TSTD3P, GSPT2, DENND10, RBPMS, TPRG1L, ECE1, KCNT1, REXO1, STARD7, SCT, MRPL53, PCGF1, DDX18, RIN1, SRPK1, HOMER3, MSGN1,
DGKE, MYL11, SPAG8, TXN, LCOR, TFR2, S100A2, AKT2, TBC1D10C, EPSTI1, SEC62, BRWD1, TC2N, SS18L2, STAT5B, TMEM177, FBLIM1, RIC8A, N4BP2, CGB2, TBPL1, TRIP13, CTPS1, IFT140, LAMTOR5,
TMEM185A, MYH10, FURIN, COA7, RALGAPB, ISL1, LRRFIP2, SPDEF, CIMAP3, TNFRSF18, CSF2RA, RALGDS, HERC6, MCM7, SCIN, FAM111A, MEAF6, PTPN5, GBF1, MCM10, C2, COPS5, KIAA1614, TEX19, TRIP10,
MARK3, TGFBRAP1, LGI2, DLL3, MIMS2, TRIM45, ZNF528, DEPP1, CLCN6, LCN8, MPP2, TTPA, ATG14, RCOR3, FXYD2, WBP2, NCS1, SPOP, CDK2, ANKRD23, ZNF778, RASL11B, MTERF4, DYNLT5, FKBP4,
UQCC6, CYB5R3, OBI1, PPBP, ETV4, PLAAT5, RAB8A, WFIKKN1, BTBD1, ALDH1L1, UPK2, PHRF1, ANGPT4, SLC25A11, TONSL, ILF2, LYRM4, ISCU, PCLO, BATF3, GGN, ITM2C, MCTP1, GNB2, KIN,
FOXJ2, FEM1B, SEMA4C, CHRM1, SLC16A5, TNF, AGO2, PAX5, DDB2, PLEKHG4B, ST6GALNAC2, KRABD5, PHLDB1, SHQ1, PRKCA, PI16, ENDOV, DNAJC24, DDHD1, CHMP2A, MYRF, METTL25, VWA1, SNORC, KCNB2,
IL10RA, PDZK1IP1, TCIRG1, THBD, DNAJC14, ATP2A3, LONP2, RPP38, ZNF611, OTUB2, FMNL1, PDYN, ARL14, CEP295NL, MED4, EPS15L1, ST6GAL1, SSH1, EIF4E1B, UTP4, DRC3, CKS1B, GRIA2, DYRK1A, FARSB,
PRKAB2, TMEM161A, RPL38, SNAP91, PDCD5, LHX2, YTHDF2, PARPBP, TUBA3D, CCDC183, DOCK9, DNAJB11, TMEM184C, LPAR2, BAG2, VPS28, SSBP2, PAAT, SBF1, GSK3A, BBS4, ZNF622, NOXA1, ZFYVE28, GALE,
EEIG2, TMEM80, PHIP, ZBTB5, PIGQ, EED, STARD9, CACNB1, IDH3G, TRAPPC4, NCBP3, HS3ST1, TMEM61, ZNF202, ABCB4, LAMTOR3, ADAM33, IGF1R, PRKAG1, ZNF575, TCEANC2, TTC33, PHF24, FSTL1, CD99,
XXYLT1, ZNF384, NDFIP1, PSMD2, CREG2, NCK1, ZNF771, OPRD1, CD53, PVALB, THEMIS2, PUDP, PRAM1, ABHD14B, MAST2, STAM2, RRP1, STARD6, STAP2, ITFG2, FAM50B, MCM3, TMEM273, PLAU, SHOC1,
MCOLN1, ORMDL2, PGAP4, SNPH, TMEM185B, PILRB, NAE1, CERS4, ISL2, LYPLA2, ZNF451, CDC42SE1, JCAD, COPZ1, CRIP1, ACLY, STEAP3, URI1, ABCA2, USP34, GLB1L, PLEKHG6, CDH18, AKIP1, MVD,
ENDOD1, SLBP, ZNF439, BOC, HAS3, PRSS12, SLC27A1, TRAPPC11, TMEM69, SKAP2, GREM1, CHMP7, HOXA3, FOXRED2, SDHAF2, SYNE2, CPNE7, RALGPS1, SYTL2, ADAMTSL4, MAN2B1, RFNG, DLG4, MIB2, ZNF44,
C19orf25, M1AP, DDX5, OTUD7B, NPNT, SNRPF, PRSS57, HSPH1, COLEC11, ZNF233, LMBR1L, ZBED1, PAQR9, TMEM253, KDF1, FBLN7, CYS1, POP4, KIF11, DKK1, C1orf116, APOBEC3B, PLEK2, SYTL3, IGLV3-27,
ZNF837, RAB6B, ABCF3, MRPL35, MAGED2, KCNN3, NAA25, CDKN2B, RNF217, SFXN5, GNG10, IHO1, CEP162, CCM2, PTF1A, CBLN3, ZFAND5, MYO1G, SOCS3, ZNF461, ACOX1, C1GALT1C1L, ALG11, SNX7, ACACB,
TREX1, GIN1, BUB3, BICRAL, ZNF696, NUSAP1, DRC9, TTLL3, HIF3A, CTSW, SUSD1, SETMAR, GJC3, TMC7, ALKBH6, DPYSL3, MTUS1, SYMPK, IL19, AKAP6, FAAP24, NUDT22, DNAAF1, REEP5, ZNF74,
ZBTB1, EMC2, LYSMD2, VAT1, OXR1, PNPLA5, RGL3, ECHDC1, PCBP2, TAF9B, MRFAP1L1, PSAT1, CHRNG, ABCC3, ZFP2, CHCHD1, ZNF556, ACAA2, IGF2BP2, ABL2, UBE3C, SYVN1, C3orf38, ADGRG1, MORF4L1,
THAP1, MED24, UBL3, GPHN, LENG8, KLHL22, CKLF-CMTM1, MAX, RING1, RELA, DENR, XPO7, SDF4, MTRF1, TMEM11, SEMA6C, COG3, CAPZB, LSM1, PHF14, PXK, CHTF8, KRTCAP2, TIMM22, CTU1,
HAUS5, C19orf33, PPFIBP2, HS6ST3, C9, RAB3IP, SLC25A25, SIRT4, EIF2S3, STPG1, DNAH2, SSC5D, PACC1, PPP1R27, TTLL5, RARS2, PPFIBP1, ZNF799, PTGS2, PLEKHH3, PRR35, ZNF543, NCF4, ZNF367, NOTCH4,
WWP1, SEZ6L2, ASXL3, FAXC, ICE1, MTX2, DPH5, MPO, CERS1, KDM5A, SLC36A1, TMEM35B, PSMD14, IFTAP, PSD4, NCOA1, PSEN1, DHRS11, GSTO1, DOC2A, PFDN2, OSBPL11, ANHX, FAM228B, TBX2,
C8orf74, ADAM15, S1PR4, AHNAK, FKBP1B, IER3, SLC30A7, AMHR2, DDR1, CDC42, PRKD2, KIF9, CERS2, NES, UPB1, RFFL, SF3B2, DCK, ARHGEF25, COCH, SLC23A1, AP1AR, SEC23IP, SNRPB2, VGLL3,
MYL12A, TMEM278, NGFR, GPR65, SLC16A7, GATC, SLC26A4, RBM15, PRDX3, SPIRE2, MCTP2, TAC1, PIM3, KLHL25, PIGF, CTSV, APPL1, MAEA, PPP6C, PPP1R18, CLPP, MAP3K10, FOXA1, RAB30, ZSWIM9,
ITPR2, SRD5A3, ZBTB39, ATP5F1D, AP1M1, ACAD9, ECPAS, NME3, JMY, RNF144B, ATP5PD, HILPDA, SNURF, SDHAF1, UQCR10, BSPRY, SH2D1A, ARL2-SNX15, LHX4, GFPT2, RAE1, TOMM40, PGK1, BCAS3, SGSM3,
CYP27A1, FAM151B, CEP120, TRERF1, ZNF432, WSB2, CEND1, MTF1, CRYBG2, RCN1, KIF1C, ZHX2, IGSF9B, FUT4, SIK2, AGAP1, CLBA1, ZNRD2, ANKRD37, GOLGA4, STXBP1, YTHDF1, GSTZ1, RCOR2, TRAPPC2,
RPL18A, EPHA1, LSM10, UBE2Q1, FLCN, HSD11B2, ZNF630, PICK1, ATG12, IFI30, MYSM1, CWF19L2, RAP1GAP, MTRF1L, ASPNAT, ALKBH4, C19orf38, TTC3, ST3GAL4, DPY30, MOB3C, MBD3, RD3, RARG, GATA4,
ZNF195, AKIRIN1, PAQR4, CILP2, MAP2K2, ATP13A3, PNPLA1, STAU2, ZCRB1, RNFT2, SCN4A, ANKRD13A, GM2A, FCMR, CDC16, ACOX3, MTMR10, VEGFB, AHSA1, EXOC5, APOBEC3F, LACTB, KIF21B, SMYD2, CDC25C,
ZNF23, UNC5A, TCF4, FAM124A, HYCC1, FAM161B, CCT7, SBF2, ATP6V1C2, CEP20, APBA1, SCIMP, NDUFB8, CD69, ZNF354A, DUSP22, NFATC2, RPL19, SEC61G, RABL6, CCDC138, CHERP, FAM20A, CD151, TRAV8-4,
GRID1, COMMD3-BMI1, TFG, SLC25A13, CTTNBP2, WDR7, PBX2, USP22, SLC36A4, CIAO1, TALDO1, ZSCAN2, IER3IP1, WFDC1, MRPS33, IFT74, BTBD19, VCF1, CCNP, MACC1, ZNF326, FAM110A, RSL24D1, NLRP7, B4GALT5,
RNF215, CCDC181, EHD1, CDC27, CCNG1, TOE1, TSR1, STAT1, HCST, CHST14, PRDM11, BACE1, EPB41, PIWIL2, RAPH1, PLCD3, TMEM106C, KTI12, FCER1G, CDAN1, MXRA7, PRCP, TOMM22, KLHL24, DNAAF2,
ZNF808, GULP1, MACROD1, RSU1, SPACA6, EIF2B3, TEX22, LRRC17, PRPSAP2, TPRG1, NIBAN1, DERL3, PRSS35, CREB3L1, HMGN2, ISG20, CCDC83, HELQ, TEDC2, OGDH, LPCAT1, CAPN3, ANKRD17, RYR1, LMLN,
SHMT2, APOO, TPST1, ZNF732, SYF2, FAM240C, METTL26, NDFIP2, XKR8, CEBPE, MRPS31, MIOX, TMCO4, ROBO3, NANS, HHEX, GPR132, S100B, CD300LB, SLC22A3, ITGAM, FRG1, ELP2, XPO4, C19orf48P,
MARCHF3, PMPCB, ZSWIM2, TLN1, SLC39A9, ACADM, ADIRF, CABP1, OCLN, TYW5, LENG1, GTPBP3, LAMTOR2, CENPB, UQCC3, FSCN2, TRAJ49, IL17REL, UBE4B, CAMSAP1, HCCS, PCMT1, ARL6, FYTTD1, NECTIN3,
SF3B5, FZD8, HROB, KLRC4-KLRK1, ELAPOR1, MDC1, CAMKMT, ADAT2, OPHN1, SRSF1, NTNG1, RNPEP, MLEC, MSLN, TGFB2, TNFRSF14, GTF2H5, ZNF32, SVIL, ZNF124, VSIG2, TOB2, MLLT3, KRTAP5-9, PDS5A,
NCKIPSD, SCFD2, FRRS1, CHD6, CPT2, BCL2L12, RAX, TSPAN11, CEBPA, TSNAXIP1, ZCCHC18, LRRD1, MAN1C1, ZNRF2, PPIP5K2, TRIM13, TMEM129, SPRYD7, ADCK5, GK, SLC22A5, SLC25A40, SMC1B, ALCAM, SDE2,
RBM20, PPIL2, PIGM, ATP6V1B2, GNB1L, TEAD2, ANKRD52, FKBP9, ABCA4, TMEM67, NCOR2, UNC119B, MAP3K13, NTSR1, PYCR3, DEGS1, C1orf174, ST8SIA6, MIF4GD, BMP8A, S1PR2, SSMEM1, TMEM120A, PSAP, EGR4,
PERP, TXNRD2, CCR7, PHGR1, UBXN6, NOTCH2NLA, RNF122, DNPEP, CEP170B, RNASE3, UCMA, ZNF750, CREBRF, LTB4R2, ATF7IP, DMKN, CSF1R, TSR3, PGAP6, RPA2, H2BC13, NTHL1, RHBDD3, COPS9, CFAP96,
COPA, BBIP1, P2RY1, ALOX12, MROH6, IL17C, LUC7L3, SMG5, OSBPL8, ITGB3BP, NT5C, ZNF2, LMTK3, PHACTR3, MPLKIP, DBP, SCAND1, TFAP2A, GORASP2, HAX1, ROCK1, ERC1, MTX3, LSM4, WDR31,
ZNF66, YME1L1, RSF1, KCNQ3, FBXW2, BBC3, TEKT4, ZC3H12D, TXNRD1, KMO, GPR108, ZSCAN25, INKA1, CLGN, NFU1, BCAT2, TRAPPC12, KCNH6, CACNG2, CHRDL2, TTBK1, WRAP73, DENND5B, TIGD1, GALNT18,
SPATC1, ZNF267, ATP6V0E2, FRMD8, ZNF536, HMCN2, PSMD1, ACACA, LFNG, FHIP1A, LRRC43, MLH1, OCEL1, STK36, TMEM147, LCN10, KTN1, VPS26A, CCDC92, CD19, KRT32, FBXO3, CNN3, ACTG1, CHCHD10,
NUP58, SPATA12, PTPRN, OXLD1, COPS7B, HECW1, NIT2, DCLK3, S100A16, VARS1, TAPT1, SHLD2, IFT54, ATP7B, ANKRD11, ZFAND3, COIL, MAMLD1, MBOAT1, ZFP64, EVA1A, ANKIB1, RNASEH1, GRB2, NUP62,
ABCF2, ACAP1, PAQR5, CFAP52, MLLT6, INSIG2, ZNF782, PINLYP, REEP6, LTBP2, IGFBP6, LCNL1, CATSPERE, MGAT4A, PABPC4L, GNPAT, SFSWAP, MIR1915HG, LRRC41, TLNRD1, CCDC30, MLLT1, CYGB, LIN7A, S1PR1,
CDK6, ICA1L, SCUBE3, COBL, PKM, E2F4, DALRD3, SHARPIN, MANBAL, NCAPH, LITAFD, UBE2L5, C3orf86P, TAGAP, RAPGEF6, KLHL18, OSBPL9, PPM1K, CMC1, TSPAN32, ELF3, CASTOR1, PRR12, WDR75, CDKN2C,
TGFB3, ATP5PF, SYNGR2, CD68, ABI3, CPSF4, B4GALT6, ABCC1, EDEM1, SLCO5A1, GOLGA3, CCDC85B, RGS17, MICAL1, PPP1R15A, DEMA1, PPP4R4, NAXE, PGLS, LRSAM1, FAM3C, SCFD1, HTRA1, RAB1B, CEMP1,
UXS1, CRIP2, SNW1, CCDC9, SUPT3H, CDK5R1, RPRD2, DPF3, MAU2, CDC14B, ALDOC, RPL27, SH3TC2, HECW2, APC2, MKS1, RIMKLB, FBXL5, ARGLU1, PIMREG, ADH5, PHYKPL, CMIP, NAA15, GRM2,
GSDME, TOPBP1, LDB1, TRAF5, POLR2B, TCEA2, DDB1, RTRAF, DLL4, ADCK2, EEF1G, DGKH, GAREM2, NFKBIA, PRKRA, CAMK2N1, CLSTN3, APEX1, LONRF1, FCHO1, PRR19, MAP3K2, SLC30A5, DNAH12, TMEM248,
TREH, PSTPIP2, MEIS2, THOC6, MCF2L, MB21D2, KMT2B, G6PD, MIEF1, ABHD10, WASHC5, RGS6, ARL4D, AK6, UBE2M, TRAJ7, BTBD17, AMIGO2, GTF2I, SHF, C1QTNF8, MTRES1, BLTP3B, ZFX, EMC1,
FGF10, MYORG, B3GNT9, LRRC71, PARP3, IGFBP4, CDX1, ANKRD9, PSME3, EFTUD2, HDGFL3, PRR18, CEP128, MERTK, DNAH3, COL19A1, SART1, PGBD5, ATP5F1B, ZNF710, FOSB, SLC5A6, PRSS48, CCDC171, ZDHHC24,
ADAD2, TOPORS, AAGAB, RSPH6A, MRPL11, CASS4, HEPH, RNF139, TMTC1, CDKN2AIP, CCDC40, TRAJ12, ZNF256, FBXO38, TP53I11, OPN1SW, MBLAC2, RAB3A, BORCS5, UQCRQ, C17orf75, SLC25A44, NLN, MAPDA, MTRNR2L8,
KLHL5, ANKHD1, MRPS6, WDR24, ARHGAP39, AASS, TP53BP1, HACL1, TARBP2, CNTN4, MCC, SLC35A2, NIBAN3, ASL, TXNDC17, ANKRD34A, RMND1, STX3, RIBC1, PRELID3B, ABITRAM, DDX49, BZW2, ZC2HC1C, PDCD2,
ZNF804A, RAB24, TGIF1, NTF3, IQGAP1, IRX4, PCED1A, TLL1, RBM17, CNOT6, FUT9, UQCRC2, TEX56P, NSMCE4A, TEX15, RSPH1, MDN1, TNFRSF21, CETN2, KLRK1, DUSP16, RPSA, L1CAM, CXorf65, DDX46,
IQGAP3, LRRC32, HCFC1, WARS2, SURF4, PSD, SNX24, PAOX, F2RL1, TUBB4B, NRG3, ARID1A, LRP2BP, KCNA2, PPIE, ZNF69, MXD1, FADD, NEURL1B, MTR, ROGDI, C10orf55, SHISAL2A, CA13, SLC7A1,
DNAAF4, RAD52, ZC3H12A, FBXO22, TTI2, SMARCC2, DNASE1L2, RNPS1, UCP2, MAPK8IP1, SNX5, SLC9A9, CDCA7, ANAPC11, UBE2D3, ISCA1, SLAIN2, CSRP2, ERMARD, SLC27A2, KCTD14, ACTN2, DAB2, C3orf62, MMP24,
ANP32A, NAA60, SSBP3, KCTD7, VPS37A, HSPB1, KLHL36, CLEC4C, CCL3L1, COL8A2, RRP15, RET, EEF1AKMT4-ECE2, MMP14, SWSAP1, FGF7, SPOCK1, GBGT1, BARHL1, RFX1, ZNF713, RHBDL1, SRRM1, CRELD2, IL32,
LETM2, WDR48, KLHL23, ZNF282, CSNK2A1, SLC25A3, RRBP1, ABCC4, ARHGDIG, SLC9A3, SUSD6, CDC42BPG, EML4, MAP7D2, S100A12, BRAF, ITGB1BP1, CRACR2B, WWP2, PEX5, SHLD1, SELPLG, ING5, HPS1, LIAT1,
DTL, ABCE1, SEC23A, DCAF17, RALGPS2, ASPSCR1, MAIP1, TAP1, NCR2, NUP98, CACNA2D3, MAP6D1, TFCP2, DPF2, PCSK7, LPCAT4, IFT43, TMEM175, R3HDM4, ACTL6A, TSNAX, NPPB, TSLIG2, GAL3ST2, SCGB3A1,
LSM14B, SULT1A1, EIF1AX, TIMM13, FOXD1, MBD1, TRAM1, TMX3, SDCCAG8, INSYN1, CATIP, LDAH, MAFG, KRTAP5-5, TCF15, SP5, DLG3, MSANTD1, BIRC2, CPNE5, PSMB3, TRIB1, MSL1, NTMT1, YPEL2,
SMIM30, KHNYN, ORMDL3, NCK2, SPOUT1, ZSCAN9, COL27A1, CMC2, SLC35G5, CD200R1L, SOX6, RGS12, USF1, HACD3, HACL2, FGFRL1, C1orf21, KEAP1, PEX26, ADAP2, ZFAT, ADGRL1, CPA3, ZNF664, CCS,
DMRT2, MCAT, CWC27, EFCAB5, ELP3, ERGIC1, HES1, COQ2, DNAAF9, TRIM4, UTP3, ASB16, HSP90AA1, PAX9, FN3KRP, C17orf113, ALDH4A1, FGF17, BAG4, SPCS2, RETREG3, PRP4K, GIMAP1-GIMAP5, OCIAD1, ZNF213,
BLOC1S2, CHIC1, GABRQ, CFAP300, CLEC16A, F2RL3, RRM1, MFSD11, MYD88, ZNF263, DOLPP1, PTPRS, SIVA1, MYO1B, ASB3, FLVCR2, NOP2, ZSCAN16, BLZF1, TMEM135, DEPDC5, EPHB4, RUVBL1, GPT2, IQCN,
PRPF40B, MAPK7, RMND5B, RPL9, SIAH1, RAB11FIP3, CD320, PTPRF, NUDT2, MICOS10, FRMPD1, AGPAT2, PTPDC1, CCDC57, TOM1L1, CYTH2, PCBP3, STX11, PTPN9, MTDH, DYRK3, HDAC8, MAP2K1, ITCH, PFKFB2,
KCNJ2, TPPP, BCAP31, ZNF350, PBRM1, MLPH, RAC2, GALM, INSM1, CHP1, TBC1D1, PPCDC, H2BC11, S100PBP, EXTL1, MELK, APLF, OGG1, CDC42EP3, RMI2, PSMA6, SEC61A2, SMIM26, DPCD, RPS6KC1,
PCSK5, GEMIN8, RASSF5, GTF2H3, KLF3, MS4A4A, NDUFB5, CST9, ATP6V0A1, KANTR, RNF121, ACP6, TOMM5, MLX, BTBD7, MAT2B, IDUA, MAPK4, RRAGB, PARM1, SYT2, SRRD, RCN2, YEATS4, CASP8,
ZNF783, PACS2, CPT1C, SLC16A1, ZNF674, THAP12, TRIP6, STK35, TANK, RBM47, PPIL4, PCCB, DLK2, PDGFC, ATG9B, MCM2, AIF1L, RNASE2, COA1, CCER2, KDM2A, CNKSR3, ORC1, YIPF4, SYT17,
KRT19, TTLL4, TFB2M, PARP4, PIK3IP1, UTP11, L3MBTL3, SMAD1, RIGI, ING2, USP49, CNIH3, GDPD3, CALM1, ZNF513, KDM5C, DDX19B, BHLHE40, ALG8, WNT2B, ZNF865, CLIC1, HMMR, SAT2, CXorf38,
DCAF15, APOBEC3G, GATB, RPRD1B, TMEM165, APOBR, CNOT4, CNOT6L, VARS2, STX16-NPEPL1, TTC34, KCTD17, FKBP11, C5orf24, ZNF592, MKRN1, YDJC, HEATR4, SUN3, ANKRD46, SLC30A9, MRPL16, TLE3, RHEBL1, VLDLR,
MSH4, KIAA2013, FAM8A1, HTR5A, STEAP2, SNX17, RPLP0, KLHL32, GNPDA1, MKLN1, CAMK1, RBFOX2, RPS24, PAPSS2, ECI1, KMT2A, PRDX5, AFDN, ATP2B2, LTK, POLDIP2, NEDD4, TGM2, EDDM13, ISLR2,
CSTF2, RAB44, MUC3A, TCAF1, SUZ12, KDM6B, ZDHHC21, TUBGCP5, ATP2B4, FAM110B, RWDD2A, OMA1, ACTR3B, CXCR3, SUPT4H1, GPANK1, ZNF544, NFIA, CXCL16, ELOA, XKRX, CRBN, TDP1, ZNF30, SMARCA2,
C2orf92, GPSM3, NOP53, NXT1, TOP1MT, TNPO1, PLIN5, ZEB2, DUS1L, FGF22, PROS1, ARMC6, GPR137B, USP10, EPM2AIP1, PYGB, CHST10, PPP2R5A, FTL, SMIM19, RANBP3, AKT1, RCAN1, HERPUD1, METTL9,
FSCN3, HNRNPA2B1, CTIF, WDR88, TOP3A, CCDC91, VAPA, MICU1, EDAR, AUH, APTX, ZNF821, STON2, RPRD1A, LRRC42, ZNF765, DENND4A, CYP19A1, CTSC, SFT2D2, SIGMAR1, SLC30A4, MTMR1, FOXI1, GPATCH8,
PENK, PMS1, ZEB1, RAD51C, MS4A7, STYK1, ZBTB14, SERTAD3, LEMD1, ZNF408, NTAQ1, TBC1D10B, ZMYND15, LMBRD1, GJB2, SH3KBP1, CDK17, SLC45A4, CHORDC1, DNAAF19, PRSS27, ATOH8, PRPF4, S100Z, TIPE3,
CREB3L4, RBFA, MRPL28, HTR7, ST3GAL2, EXOSC6, ULBP3, BMP1, KAT5, ADGRG3, U2SURP, COPE, PRKAA2, SGPL1, RPL36A-HNRNPH2, DDX24, INTS6L, ZNF414, CD58, SCNN1G, FEZF1, SAMD4A, GOT1, SACK1G, LPAR6,
PIM1, PCGF5, FGD2, EVI5L, ACSL3, NGDN, TRDV2, ZNF177, MCRIP1, LEFTY1, FCRL6, NEXMIF, PLXNA4, DDAH1, CSKMT, C19orf47, SPAAR, ANKRD27, GET4, PMEL, WNT5B, ATXN2L, NPHP4, HBS1L, TLR6,
P2RY10, PTBP3, GRAP2, TFEB, CCDC24, NUCLEOLIN, XRCC6, ATAT1, TRABD2A, CAPN10, NHERF1, NSMCE1, MAST4, SELENON, NFRKB, ADAT1, MCOLN2, NTNG2, ZNF843, KLHL29, SLC9A5, MTX1, ELN, RABAC1, EIF5A2,
NKX1-2, TSPAN9, UBFD1, PUF60, ARSA, PIH1D1, PDK3, ZNF655, CD6, BANK1, ENHO, EVI2B, BPTF, AP2B1, TRIM35, BOD1L1, RUFY3, NECAP2, SLC25A42, CMTR2, AFG2A, OXSR1, DNAJA3, NDUFB6, TLCD4-RWDD3,
NSUN3, HOOK1, KL, STX16, WDR27, FAS, HNRNPD, COXFA4, PIP4K2C, XYLT2, CBY2, INHBA, COL4A3, PI4KA, SIGLEC15, TMEM150A, ARHGAP22, SYNGR3, PAXBP1, WASHC2A, SETD9, PBX3, DMAC2L, EDNRA, SLC45A3,
PEX16, UPK3A, DSE, GPR161, GRHL3, GNB3, C1orf53, CD33, ZC2HC1A, MMP17, ADAMTS18, SFXN4, CENPE, UFL1, TBP, CEP85L, FHDC1, DNASE1L1, ZNF562, CHPF2, RPL26L1, OR51E2, EIF2B4, ELOVL7, CAD,
METTL17, SPATA32, ROM1, CEP97, GOLGA2, STK16, CCDC88A, CNNM2, ARHGEF39, COP1, PHF2, GPATCH2L, AK7, TTI1, ISM1, RNF130, PYROXD1, REC114, GRK6, GPAT4, ZNF277, JAM3, COA4, MTF2, ARRDC1,
LETMD1, EEIG1, SLC67A1, SEPTIN12, GMIP, KPNA2, PEX11G, ZDHHC4, MYOF, RNF19A, SMC5, GPR148, ZNF18, THBS4, APPL2, CCDC61, A2M, HDHD2, LIAS, DNAJC1, METTL14, TNFRSF17, ZBTB41, DHCR24, NUFIP2,
RHOG, GAS2, CXXC1, PPP6R3, BLVRB, CPLX3, RAB29, ZNF425, CDKN3, DHRS4L2, EXOG, INPP5E, COX7A2L, TRAFD1, CD59, LMNB1, SCYL3, VEZT, DOCK7, ADISSP, HIF1AN, SLC25A28, FNTA, PTOV1, MAGI1,
ARMC10, TP53RK, LTBP3, UNC119, LINGO1, GPN3, MMADHC, SLC40A1, EVPL, ENOX1, THBS3, SLC6A9, FANCL, HIPK1, HEBP1, SEL1L2, TNIP1, WDR11, ITGB5, DHX38, VPS35L, RALY, CASP7, UNC50, TRAJ11,
ANAPC16, HNRNPH2, ARAP3, RASSF2, GRHL2, CPSF1, TRAF3IP3, GDPD4, TBC1D5, STK32C, ERCC5, PNO1, DNAJC28, CHAT, FBXO34, NAPA, PRKN, HYOU1, ANAPC4, CHCHD4, ZFP42, CAMTA1, CTNNB1, CDK4, SATB2,
TSPAN13, B4GALT3, PDCD6IP, TMC6, XRCC5, TAF6L, ARPC2, SNX1, PDE4B, TMEM131L, CDC20, CORO1B, PABPC1L, ARHGAP26, ZNF610, ARHGAP1, KLHDC4, GRWD1, OSTC, REEP2, SPRYD3, BANF1, CLN6, MBTPS2, GLA,
TRIM26, DDX6, TM9SF1, ADGRE2, CDK5RAP2, COL11A2, NPPC, TOP2A, ZNF546, NFAT5, ZC3H11D, EZH2, CRLF2, RILPL2, VPS9D1, IDE, POLL, SORCS1, ZNF417, NDUFA6, RGL2, GRINA, SF3A2, RPL14, ERBB3,
URGCP-MRPS24, GOLM1, TRBJ2-5, SRF, MS4A1, RPS6KA1, HDAC6, EFL1, RANGRF, PLXDC1, HSD3B7, CBFA2T2, KAT8, CLASP2, MED12, TOR4A, CCNT2, INTU, ARHGAP20, RPS2, TRIM33, CXADR, AGPAT3, EDC3, DLST,
H2AZ2, FGF19, H2AC20, ISYNA1, LRRC23, ZNF695, PNPLA4, HIGD2B, ZNF12, MIER2, KLHL27, BRIP1, CHMP4B, TK1, FES, COMMD4, BRPF1, SMARCC1, RAB11FIP5, ATP11A, TAF13, P4HA2, TMEM259, NEDD8-MDP1, RERG,
AARS2, TCP11L1, FBN1, STRN4, SUFU, YPEL3, SEZ6L, FAM133B, STAG2, EVPLL, ZNF792, MRPS30, SH3TC1, NABP1, PIP5K1C, GPBAR1, RPS11, GORAB, AK2, CINP, PDGFB, RNF141, FNDC3B, IFNGR1, URB2,
DMXL2, CRYBB1, TMCO1, FAF1, ZSCAN26, BET1L, RPF2, MOXD1, CLINT1, ZNF10, RETNLB, OXCT1, PVRIG, GPN1, LMTK2, ZP1, GALR3, MRPS12, FKBP14, MPZL3, PGF, MIB1, FBXO30, NUP54, POLI,
ANPEP, NT5C3B, RUFY2, ASAH2B, CLDND1, HMGA1, FAM167A, SERPINI1, DNMT1, CEP126, EPB41L3, FGFR2, GSK3B, BTBD3, DES, GORASP1, PIGG, TIGD3, IFT27, ERFE, IGLJ5, B4GALT1, DBNDD2, CD300LD, MYBL2,
CLDN2, NRG4, CEP19, NOS3, EEF1AKMT4, MEF2B, ACRBP, ZNF26, DIAPH3, EDRF1, RWDD1, MMP23B, RGCC, DBF4B, HMGN4, COL24A1, PITPNM3, CAMK2N2, ECI2, AKAP7, FANCE, NFKBIZ, TMEM235, BSDC1, DHTKD1,
AFG1L, RDH13, PRKCE, TGS1, CERT1, PHF20L1, CASP6, RAB42, GVQW3, NGLY1, EEF1AKMT2, HACD1, HNRNPAB, ZNF775, HAPSTR1, ASCC3, SUCNR1, COL9A3, MTCP1, CLEC19A, CHCHD6, DIP2B, RRP36, RASSF1, CBX2,
PROKR1, IGLL1, ZC3H13, FZD4, PIKFYVE, PIK3R2, SLIT3, KDM8, TMEM14B, TBC1D23, P2RY6, CRAMP1, COMMD8, P4HTM, KLF16, NCLN, ZNF623, SLC26A6, BTD, MRPL54, UBXN7, STIMATE, RPL12, PSMD7, MAN2C1,
ZNF22, OAF, BATF, CCT6B, SYS1-DBNDD2, ZNF354B, CCL27, ZNF875, EXTL3, SLC38A4, ZNF33A, BTBD10, NFIB, CCDC88B, PWWP2B, SUCLG2, NFATC1, GALC, TMEM50A, ACTR5, LCMT1, GNGT2, IL5, SERP2, MSH2,
ERBB4, DNAJC9, ARG2, PRPF8, CCDC88C, GDF6, ITPRIP, CSRNP2, RNF166, RPL41, RPLP1, MDH1B, THADA, MRPL4, PSTK, LAT2, ACTB, EXOC2, LOC440313, MPG, ZMYM1, CYTH4, STMN3, WIPF1, PILRA,
TMEM140, CTXN1, ECHDC2, TSPYL2, NIPSNAP2, UNK, SLC60A1, SCAP, SGPP2, PAFAH1B3, NPRL2, C19orf53, IPMK, RBM33, PLLP, FBXL3, CYB5B, TMEM41A, JMJD4, DYNLRB2, ZDHHC17, ZCCHC12, GAS7, TMEM214, KCNAB3,
SHISA9, HEYL, RUNDC3B, ANKEF1, INSM2, ARID4A, PTGES3, ARB2A, SAP30BP, SLC35F3, AIFM3, SNRPA1, AAR2, RBBP6, SEC31A, PABIR2, SP1, CEP112, DENND4B, IRF1, ZNF366, CAMLG, SH3PXD2A, CCNL2, NDUFC2-KCTD14,
ZNF706, UPF2, SLC37A3, IMMP1L, CYBRD1, IAH1, LARP1, MED23, LY86, SLC61A1, LOC112694756, C17orf58, GALNT10, SLC20A2, TMEM128, GPSM1, AGBL5, SYNE4, SCAF8, CREB3L3, PHKG2, NHLRC2, LEO1, GATAD2B, DHFR2,
GPIHBP1, WDTC1, PLA2G4B, SCTR, C6orf62, TCF7L1, B4GALNT4, USF2, EMILIN3, PRXL2B, MED21, ARRDC3, FFAR2, MAFA, B3GNT3, RNF135, BCAM, CEP89, RPS12, FBXW7, BEND6, HMX3, HSD17B12, SELENBP1, MFN1,
NOL11, ASH1L, HMX1, KPNA4, ARHGEF7, LRP6, TMPRSS4, SUPT16H, CARF, SLC25A24, IRF2, CDH5, BCAP29, DGKA, ILK, PANK4, SGO2, CORO1C, EDN2, NEMP1, NPC2, H2AC7, LEPROT, PPARGC1B, BAP18,
CCDC71, PAFAH2, C15orf62, SERTAD2, NDNF, AAK1, CIAO2B, C2CD4A, SRGAP3, CORO2B, AGTR1, SKIC3, SLC25A16, TTLL1, EIF3M, ZCCHC17, EPHB6, ATP2A1, ITM2B, SPG7, TSPAN3, AKAP17A, ATP6V0A2, RETREG1, SHC1,
TRMT2B, NPEPL1, FEZ1, YIF1B, MPHOSPH6, RIOK3, IDI1, NCAPG, PIK3CB, KANK1, ALS2CL, TUBGCP3, SHANK1, BGLAP, BEND3, HSDL2, WRN, HDHD3, CHCHD5, ANKRD18A, SIGLEC14, CD22, ZCCHC9, AHSA2P, SLC38A3,
GIPC3, NRBP2, RAB7B, PTPN1, PEBP4, ARL2, ANKRD39, SH3GLB1, GNAQ, KCND2, MPZL1, PRELID3A, WNT5A, ATP13A1, HAAO, SLF2, YPEL5, ARHGAP4, HSPA1L, CIB3, PSMC2, FEM1A, RTCA, GPATCH11, CHD4,
ZNF440, GOSR1, SNAI3, MRPS15, PARP14, TNFSF12, EDEM3, LY6H, FAM78B, FASTKD5, SH3PXD2B, TYMS, ZNF780B, CENPP, FOXO4, RPL29, EIF3B, NRN1L, EFCAB7, TRAPPC9, FASTKD2, SIX1, CHST1, GLIPR1L2, RABEPK,
C6orf89, TMOD3, COMMD7, MTCH1, PIK3R4, ELOB, C8G, ITGA4, NDUFV1, CLN5, SLC48A1, TET3, MRM3, SNX16, INTS12, PNN, FXYD5, TTC39B, TNNI2, ATG4C, HCK, ENY2, ATXN1, CACNA1S, FANCI,
TSPAN33, MTNR1B, NDN, IGHJ4, IFITM2, SOCS6, METTL2A, ZDHHC16, KCNAB2, GSTP1, DNAJC25-GNG10, CORO6, MYCBP2, DMGDH, EPHX4, GARIN3, DRC4, BAG3, CDCA8, CCL19, SMIM33, SSC4D, QTMAN, MICALL2, CAMP,
PSMD4, NPY5R, TNFSF4, KLHDC9, KLHDC10, DPH7, BHLHA9, ZSCAN20, SLFNL1, INPPL1, AFAP1, DDX42, AP2M1, LRIG2, STBD1, RPL3, FGGY, TPPP3, ELF4, DOCK3, SDCBP, CAMSAP2, SASH3, LARP4, CENPI,
RAB11FIP4, NAV1, GFOD1, TELO2, PCDHGA8, MAPK8IP3, CDR2, RASSF8, HERC5, DNAJC7, AAMDC, DCLRE1C, S1PR5, TMED3, KXD1, RPL37, CDKAL1, MAD1L1, PURG, PAPOLB, DIABLO, E2F7, LHX1, RPL13, MTRFR
